Gene set: abnormality of the kidney
Species: Homo sapiens
Database: Harmonizome dataset GWASdb SNP-Phenotype Associations
Description: An abnormality of the kidney. (Human Phenotype Ontology, HP_0000077)
Link: http://jjwanglab.org/gwasdb/gwasdb2/gwasdb2/go_trait/HP:0000077
Set type: phenotype
Association: gene-phenotype associations by manual GWAS curation
Measurement: genetic association by data aggregation from genome-wide association and other genetic association studies

Genes (833):
ACKR1, SLC2A9, NRXN2, GGT1, HLA-DRA, LUC7L, SLC22A12, PKD2, CCND3, TMPRSS6, DNAJC16, SHROOM3, ABO, G6PD, SH2B3, SLC14A2, UBE2Q2, HFE, BCAS3, ALMS1P1, CPS1, SLC7A9, PKD2L1, SLC34A1, LIPC,
RCL1, PSMD3, GCKR, MECOM, IL23R, NAT8, AFG2B, PIP5K1B, WDR72, ABCG2, PRKAG2, ALPL, DAB2, PNPLA3, GBA1LP, GP1BA, MARCHF8, SLC22A2, GPLD1, DACH1, TFDP2, ATXN2, THPO, CEP89, PDILT,
ALDH2, TNFRSF13B, TBX2, PAX8, THRB, HLA-DQA1, TIMM23, SLC6A13, HCG26, TSBP1, STAT4, DOCK7, HECTD4, HBA1, DENND4A, TMEM79, CDK12, LPP, UNCX, BRAP, SYNPO, SAMM50, GNAS, UBE2L3, WDR37,
CDK6, TERT, RPS11, XPO7, ALMS1, LRP2, PRKCE, ZNF516, TYMP, INO80, CCDC162P, OSBPL1A, SLC47A1, ZNF618, PDE4D, TFR2, CETP, ATG16L1, NOTCH4, TGFBR2, TFAP2B, RGS14, GRIP1, SGK1, BAZ1B,
MYO3B, MMP26, HSDL2, ITGA4, DOK6, DTWD2, SCN2B, GALP, FBXL20, TNFRSF11A, NCAPH2, SLIT3, CDH2, TNXB, FLVCR1, MMP25, EPO, COL4A3, KIRREL3, BLTP1, GPC6, VPS37A, PREX1, CNTN4, KIAA1958,
MEF2C, CNTNAP5, TIAM1, GAREM1, KCNQ1, TJP2, TNR, SLC9A9, SPATS2L, SGCZ, NTMT1, GPATCH2L, SHANK2, COL8A1, TLE1, SYNE1, ABCA1, DPP10, LINC02389, C8orf34, CTNND2, EXOC4, PRR5L, SMYD3, FAM234A,
MGAT5, NUDT8, TENM4, MSRB3, NRXN3, NFKB1, NTNG2, USH2A, WDR20, MARCHF1, CAMK2D, GRAMD1B, PTGES, CACNA1C, RYR2, ASTN2, MXRA7, ERBB4, GRM4, CDH6, FAM120A2P, IFNGR1, DTHD1, SLC38A7, PAX9,
SMYD2, STK38L, GRIK1, MTUS1, PPP2R2C, OTUD3, PPM1H, NR5A2, TBX10, KCNK17, MYO18B, APOC1, CTDSPL, ASAP1, SEZ6L, CNTN1, RBFOX1, WDPCP, ILDR1, COL11A2, SAMD12, DNER, MSRA, C8B, MRPL48,
PHACTR1, GABRB1, SYT1, BEND5, NTM, ITGAM, NDST4, ERBB3, HLA-DPA1, LINC00578, ZDHHC19, STK3, DGKB, FXYD1, MAGI1, RXRB, TBCA, FOXO3, SLC25A37, LOC400682, ELAVL4, CPAMD8, ESRRG, FRMD4A, HSP90AA1,
BAG6, CA10, KIAA1549L, UBE2J1, PRAMEF12, NCOA1, IL21R, GOLGA1, ITGA9, GRID2, IPO11, SH3GL2, SAR1A, TNRC6B, SYT17, RTF2, PCDH9, FAM217A, ANP32CP, OPCML, TPM4, ISG20, DHRS3, SH3BP5, LOC643770,
WWC1, ZBP1, ZAN, ITGA8, TIMP3, PRICKLE2, LARGE1, TAP2, CEMIP2, LIMCH1, PLXNA4, LOC100128714, NAV2, RFC2, DPP8, CDKAL1, PTPRM, COL26A1, RNF212, PDE10A, GBE1, TDO2, MCCD1, FOCAD, FXYD3,
DSCAML1, CARINH, MYO19, TMEM201, CSMD1, RIMS1, TCP11, CAPN2, CFAP47, TLL1, SLC12A8, MCTP2, MAK, STK40, HLA-F-AS1, DAB1, WWOX, ABCA13, AKAP12, GRIA4, KALRN, SGSH, MKKS, SMARCA2, CNOT1,
ZBTB20, CELF2, MEGF9, EHMT2, CLEC16A, HLA-DMB, C2, NAA25, MYB, CD58, NKX2-3, PTPRE, GRM1, SLC17A3, ETS1, ALG6, TFRC, RNF181, SPTA1, MLX, FNDC3B, HLTF, SCN7A, CTSH, HLA-DQA2,
PLA2G4C, HLA-DQB2, IL13, HLA-DRB4, EVI5, PRUNE1, NRG4, QSER1, TAGAP, BTNL2, ZGPAT, USP53, CFB, TNFRSF1A, TRAF1, TNFSF14, AHI1, TNPO3, LACC1, PUS10, TNIP1, TNFAIP3, GSDMB, CEP43, MST1,
MMEL1, HORMAD2, BACH2, GLIS3, ANKRD55, CD86, SIRPG, IL2RA, HLA-DMA, CCR6, CD69, IFIH1, PRKD2, CYP24A1, ZMIZ1, METTL1, CDSN, PSORS1C1, POU5F1, CTLA4, PVT1, SP140, CBLB, STAT3, PTPN2,
TNFSF15, TCF19, SLC30A7, KIF1B, HLA-DPB1, BANK1, PLA2R1, RNF5, BRD2, NCOA5, SPRED2, PPT2, STAT2, LOC100506459, ITLN1, JAZF1, INAVA, ATXN2L, AGAP2, SBNO2, CLDN14, DHX16, ICOSLG, AGER, MALT1,
CD247, TIMMDC1, PRRC2A, CD6, IGF2, KCNMA1, PHRF1, MAPK1, DKKL1, ZNF767P, SKAP2, ICOS, RNASEL, GPC5, PXK, PLEK, ARHGAP31, CD40, EPS15L1, CD226, CLECL1, MERTK, SPATA2, MPV17L2, LOC100294145,
HACE1, C6orf15, ADAD1, UBASH3A, SLC15A2, CIMAP1B, BATF, IL7R, CTNNA3, DLG2, ZFP90, LOC100506047, MLANA, SLC44A4, ARHGEF10, IL17REL, MACIR, CARMIL1, FAM107A, HLA-F, RPS6KB1, MANBA, SOX5, ZBTB46, NRXN1,
HSPA1L, WHR1, ELMO1, SKIC2, HCG22, PRKRA, SPEF2, NELFE, SAE1, AK5, SUMF1, MSH5, MYNN, SNHG28, TMEM39A, MPHOSPH9, CLSTN2, SYK, VAV2, ZNF433, GRB10, KIF21B, PVR, TRIM31, PDZD2,
LRRC4C, KANK1, MUCL3, NDFIP1, LEKR1, PDZRN4, LINC01551, DNAJB11, RAPGEF5, RPL5, FCRL3, RREB1, RELN, MOG, EGFL6, TRIM2, CHST12, ALPK2, PLCL2, C1GALT1, NLRP11, SLC24A3, TOGARAM2, PCSK5, AXDND1,
YWHAG, MET, TG, KPNB1, LOC100506023, NCKAP5, IL12A, GPR75-ASB3, VTI1A, POPDC3, POU2F3, FHIT, DDX39B, IMMP2L, HSDL1, ETV6, CDH18, PCDH7, DYSF, DIPK1A, PHACTR2, HS6ST3, TRIM10, HDAC9, SDCBP2,
NXN, TBC1D4, RNF213, PARD3B, TNKS, SMAD3, EFNA5, APBB1IP, CNDP2, GRM7, DGKQ, DPPA2, PKIA, HEMK1, RBMS3, MAML3, CCHCR1, CYFIP1, GATC, NKAIN2, ALDH1A2, EVA1A, HSD17B2, CD300A, ZNF423,
NSD1, CASK, COL27A1, NPHS2, DENND1A, ERG, TGFBR3, PSORS1C2, ANKRD26P3, NRG1, GALNT17, STX8, E2F5, MAGEB10, TNP2, TRAPPC9, LOC388210, ST6GALNAC3, CACNA2D1, CPVL, MUC22, PTCHD1-AS, CPE, KSR2, ARHGEF12,
CADM2, MUC21, SYN3, CRACD, CPNE4, AACS, RIN2, EPAS1, BABAM2, ARHGEF3, TRIM26, ASB3, APOM, DNAAF4, A2ML1, PLXNA2, CNTN6, ROBO2, OSBP2, NCF4, IL6, EPHA6, SFSWAP, LOC158435, RPS6KA1,
ARHGAP17, PPP3CA, ZFP69, IL7, RAB3B, HNRNPLL, RRP1B, ALK, ARMC9, GFI1, KDM4C, AGBL1, TSPAN16, IRAK2, APOL1, GRIK4, GIMAP1-GIMAP5, NOL10, CENPM, AGPAT1, CHODL, RSPO2, NPAS3, C1QB, SUSD3,
DOCK2, SORBS2, CADPS2, FBXO32, USP8, HPGDS, DNM3, LRRK1, UNC5B, PTGER3, CTNNA2, ICAM3, PSMB8, CDH11, TTYH2, TCN2, IL12RB2, COL25A1, HAPLN1, MTMR3, PAK5, TAFA1, MAP3K15, AGXT2, SFI1,
SASH1, TNFSF13, MXD1, HDGFL3, DIAPH1, CYB5B, LOC440600, CFH, KLRB1, MPDU1, UMOD, MYH9, DSCAM, STK39, NHS, MROH2A, MAP3K5, DGKH, ITPR2, ZEB2, RNF185, SCARB1, LIMK2, PCSK9, PDE3A,
ENOX1, MED23, ACOXL, CHN2, MINDY4, GRIK2, SLC5A5, JAK3, CARS1, DDX1, CABLES1, PKN1, SORBS1, CEP85L, USP10, APBA2, TMEM44, KAT2B, LINC00189, DCC, NEDD4L, ABCC1, IGHMBP2, FARP1, UNC5C,
OGFRL1, FRMD8, ADAM23, ASCC2, PCSK6, LOC100132891, PCNT, IQSEC3, TBC1D14, MAN1B1, LOC146513, MIR99AHG, FGD4, PDE5A, ABCC4, HSPA4L, ZMYND15, TAF8, TTYH1, DNAH7, LOC100507195, RETREG1, SLC35F3, CABP5, TTC21A,
ALKBH6, DOCK1, CLIP3, SRGAP1, KCNN2, MED27, P3H2, MYOM1, ZDHHC21, MARCHF11, NCALD, CLYBL, PTPRO, PAQR5, GPA33, ADARB2, SLC26A7, AIFM2, SP100, KCNJ6, ISM1, ADAMTS12, IL12RB1, DNAH11, GTSF1,
RNF168, CD48, NTN1, FAM13A, DPH6, PIAS4, HIVEP2, TAFA2, OPTC, MRPL23, FOXP1, FGF12, NOS1AP, OR2L13, HPS1, MYO5B, SMIM23, PPA2, PRKCH, TMEM63C, LOC645513, RNF17, ZNF202, ADAMTS14, SLC4A1AP,
GAP43, PRKN, GNAI1, LOC284661, NUDT3, PITPNM3, DOCK5, CDH23, NEGR1, DGKI, TMEM222, CEP128, FABP2, FAM110B, PKHD1, AADACL3, ARID1A, INSC, PEX7, LOXHD1, MTHFR, PFN3, RAI1, CERS6, ADGRB3,
ONECUT2, GPR17, AHCYL2, RPH3A, MAPRE2, BBS9, PKD1L2, MS4A4A, SEMA3A, KRT2, AXIN2, TMEM196, BID, ZC3HC1, MMS22L, NPSR1, FARP2, PIGR, SV2C, CST9, YPEL1, DNAH12, THBS4, TMPO, BMPR1B,
NFE2, ITGA1, VWF, TMEM132D, COL4A1, COL5A1, GRHL2, BMP5
